Transcription factor: ZFPM1 (zinc finger protein, FOG family member 1)
Species: Homo sapiens
Database: ChEA3 tissue library, muscle
Content: genes co-expressed with the factor in samples of this tissue

Co-expressed genes (300):
CBARP, LRRC73, FNDC10, TMEM259, PIGQ, PTDSS2, SHB, TPRN, LRRC24, PGAP6, B3GALT6, LRFN4, PPP6R1, PITPNM1, PACS1, SLC67A1, TMEM127, SAMD10, BSG, MLLT1, ATP13A1, PAK4, RHBDD2, SLC26A11, ZNF580,
RHOT2, PCNX3, BRSK1, SIX5, SCARF2, NPDC1, CLPTM1, DOT1L, GATA6, SCAF1, C8orf82, AJM1, SYN1, TMEM129, MAP1S, BCAR1, SYNGR3, GRINA, SLC75A1, APC2, SOX12, TM6SF2, GPAA1, MGRN1, LEMD2,
TSC22D4, HACL2, HAGHL, CSK, FAAP100, STRN4, FAM3A, ACP2, KCNJ4, CHPF, ABHD12, PFKP, SLC27A4, CEND1, DHRS13, MMP15, MEGF8, RASSF7, CLCN7, SLC52A2, TP53I13, ZNF444, PSKH1, SLC25A39, NECTIN2,
WIZ, RAVER1, ABCA2, KCNH2, LRRC14, GPR137, ZDHHC8, SLC66A1, KCTD17, AGPAT1, KIFC2, COQ8B, PLD3, RHBDD3, RAI1, RPUSD1, MTCH1, TMEM198, GAS2L1, PHETA1, C1orf159, NR2F6, MROH6, ZDHHC12, TMEM240,
GLI4, ATP6AP1, SPATA2L, B3GNT8, CBX4, CTXN1, AP3D1, TLE6, TOR4A, MBOAT7, AP2A2, TLNRD1, AP2A1, LAMB2, ATG4B, DPYSL4, SIRPA, WFS1, AGRN, DMWD, TGFB1, RTL8C, ATP6V0C, NDOR1, ZMIZ2,
FLOT2, TMEM115, RHBDL1, LMF2, CCDC85B, CASKIN1, SPPL2B, NCKIPSD, SDF4, NRTN, LRFN3, FBXL6, TGFB1I1, CPLANE2, LYPLA2, MED15, ADCK5, NRSN2, FAM131C, KLF16, SLC4A2, EEIG1, ERF, ADGRB2, MIER2,
ARHGAP1, SIAH2, TMC6, PRKCZ, SLC38A12, CACFD1, TEAD3, NACAD, CDK2AP2, TMEM184B, SIRT6, SLC12A4, CADM4, CRIP2, KLHL17, MIGA2, MGAT4B, ADAT3, RHOD, MRTFA, FKRP, SLC39A7, ZNF48, APBB1, ADCY6,
GNB2, ZFYVE27, LRPAP1, MYBPC3, SMIM1, FGD1, FBRS, TPGS1, GATA4, EPOP, PLXNB2, A4GALT, MYADM, CD320, FZD8, DDA1, SLC38A10, MED16, ZNF837, RTL8A, PUSL1, DDR1, GIPC1, SAMD4B, NCDN,
CTD-2587H24.4, CCDC102A, ZNF319, SLC4A3, NSMF, ZNF446, SLC12A7, TUBG2, REEP4, NUCB1, ZNF598, ABCG4, TRIM11, NPTXR, SLCO3A1, CAPN10, BAK1, EPOR, SPATC1L, SCAND1, PCSK4, PIK3R2, SSBP4, RUSF1, LRRC41,
ANTKMT, SYNDIG1, SLC25A22, PDXP, NAT14, TMEM185B, B4GALNT3, MFSD12, AL034550.1, HIRA, LRRC8A, PPP1R12C, G6PC3, SPPL3, SREBF2, FZD2, PIGS, LAMA5, MPV17L2, GALR2, PPP2R1A, EPHB3, AC018755.16, PTH1R, ZNF219,
SLC10A3, KCNK13, PPP1R13L, SCAP, APOE, DIPK1B, CELSR1, WLS, CIC, RTL8B, YIPF3, LRFN1, TRIM28, TMEM63B, ARSA, CPSF1, HK1, TIGD5, SLC19A1, ZSWIM4, VPS9D1, RBM42, INPP5E, INAFM1, TTYH3,
GORASP1, DPP7, PGLS, MGAT5, INTS5, ST3GAL4, PRAF2, CDIPT, SLC22A17, KRABD3, ADGRL1, SYNGAP1, ERBB2, RAB11B, SAMD1, RNF208, ATP6V0B, TSPAN9, PIEZO1, NME3, PLXNA3, HYAL2, RTL5, WDR18, SPINDOC
